Set: Anaplasmosis GSE2600
Species: Homo sapiens
Database: Enrichr library Disease Signatures from GEO down 2014
Study: GSE2600
Set type: genes differentially expressed in disease samples or models against controls
Resource: http://www.ncbi.nlm.nih.gov/geo/

Genes (300):
ABCC5, ACSM1, ADA, ADIPOR1, AFG2B, AGGF1, AKIP1, AMD1, AMZ2, ANKRD49, ANP32B, ANXA4, AP1M2, AP3D1, ARHGEF6, ARL6IP5, ATF1, ATP5MJ, ATP5PF, ATR, ATRN, BCKDHA, BRF1, BRIX1, BROX,
C12orf75, C18orf32, CACNA2D4, CBFA2T3, CCDC26, CD59, CDKN3, CEP120, CHST12, CHSY1, CHTF18, CIAO2A, CLP1, CNPY3, CNTLN, COCH, COMMD2, COPA, COQ9, COX8A, CPSF3, CSGALNACT1, CSPP1, CXCR4, DAD1,
DAP, DCAF5, DCLRE1B, DCTN3, DDOST, DDX17, DDX27, DDX59, DEF8, DGCR8, DUS4L, DVL1, DYNLT1, DYRK1A, E2F8, EDEM1, EEF1AKMT2, EEF2KMT, ELL, ELL3, ELOA, ELSPBP1, EP400P1, EPDR1, ETFB,
ETNK1, FAM117B, FAM76B, FBXL5, FBXO38, FCRL2, FGD3, FNIP1, FOXN2, FRYL, FUT6, GAS2L1, GEMIN6, GFI1, GGPS1, GLB1, GLT8D1, GPSM2, GRAP2, GRB2, GTF2F2, GTF3C3, GYPC, HAUS6, HBA1,
HCCS, HIGD2A, HMGN3, HOOK2, HSD11B1L, HTATSF1, HYDIN, IFI16, IHH, IMPA1, ISG15, JARID2, JDP2, KCNK17, KGD4, KIAA1549L, KIAA1586, KIRREL3-AS3, KLF16, KLF3, KLHL7, KPNA1, KRT18, KRTAP10-12, LEAP2,
LIG4, LOC100131860, LOC100506122, LUC7L3, LYRM7, MAD2L1, MAST2, MCCC1, MCM8, MCPH1, MED28, METTL23, MFSD2A, MINPP1, MLH1, MLLT11, MRPL37, MRPL49, MRPS21, MSRB3, MT-ATP6, MTARC2, MTFP1, NAPG, NDUFB5,
NDUFB9, NECAB3, NEK7, NEK8, NFIL3, NGRN, NIPA2, NKX2-2, NLRC5, NME6, NOAZFP, NOB1, NPFF, NPRL2, NR2C2, NSMAF, NUP205, NUP43, NUSAP1, NUTF2, NXT2, OIP5, ONECUT3, OTUD3, PAX8,
PCTP, PDCD10, PDCD6, PFDN5, PHF10, PHYHIP, PIBF1, PIGL, PIK3AP1, PIK3R4, PIP4K2B, PITX3, PLEK, POLR1E, PPT1, PRKCQ, PSMA4, PSMB1, PSMG2, PTGR3, PTPRK, PTRHD1, RAB11FIP1, RANBP9, RANGRF,
RB1-DT, RBIS, RBM15B, RBM18, RBM5, RECK, RFX5, RINT1, RMND1, ROBO3, RPL10L, RPL23, RTN3, RUNX1, RYK, S100A11, SAP130, SCGN, SCN5A, SDHAF4, SDHC, SEC61G, SEMA4A, SERP1, SERPINA1,
SERPINB1, SETD7, SEZ6L2, SH3RF2, SIRPB1, SLC25A15, SLC25A43, SLC35F5, SMC3, SMUG1, SNHG8, SNTB1, SORD, SPAG8, SPHAR, SPRY2, SPTAN1, STAB1, STING1, STK35, STK38L, STRADB, STX10, STXBP2, STYX,
SUCLG1, TATDN1, TBATA, TBC1D9, TBCD, TBCK, TIA1, TIMM9, TLE2, TMCC2, TMEM14B, TMEM167A, TMEM18, TMEM62, TMEM68, TMEM97, TOLLIP, TOP3A, TOX4, TPD52, TRGV7, TRUB1, TUBD1, TXN2, TXNDC12,
TXNDC15, UBE2V2, UFSP2, USE1, VAMP4, VPS37A, VPS39, WARS2, WASHC2A, WDR76, WDSUB1, YEATS4, ZCCHC10, ZFP91, ZFR, ZNF195, ZNF232, ZNF280C, ZNF436-AS1, ZNF589, ZNF618, ZNF624, ZNF669, ZNF689, ZNHIT3
